Organism: Pseudomonas aeruginosa PAO1
Source: Gene Ontology annotations
Aspect: biological process
Evidence codes: TAS traceable author statement

Genes annotated directly (1):
- rhlI (acyl-homoserine-lactone synthase): involved in, TAS PMID:28715477

GO term: host interaction involved in quorum sensing
A quorum sensing process that is modulated by some interaction with a host cell or organism.
Identifier: GO:0120218
Parent terms: is a quorum sensing
